Organism: Homo sapiens
Source: Harmonizome dataset GO Biological Process Annotations 2023
Set type: biological process
Association: gene-biological process associations from curated gene annotations
Measurement: association by literature curation

Genes (31):
- DXO (decapping exoribonuclease)
- TREX2 (three prime repair exonuclease 2)
- PDE12 (phosphodiesterase 12)
- ATXN2 (ataxin 2)
- TOPBP1 (DNA topoisomerase II binding protein 1)
- DNTT (DNA nucleotidylexotransferase)
- ENPP1 (ectonucleotide pyrophosphatase/phosphodiesterase 1)
- NT5E (5'-nucleotidase ecto)
- RAD50 (RAD50 double strand break repair protein)
- TREX1 (three prime repair exonuclease 1)
- RBFOX2 (RNA binding fox-1 homolog 2)
- XRN2 (5'-3' exoribonuclease 2)
- WDR74 (WD repeat domain 74)
- DNA2 (DNA replication helicase/nuclease 2)
- DNASE1L3 (deoxyribonuclease 1L3)
- DNASE2 (deoxyribonuclease 2, lysosomal)
- DDX24 (DEAD-box helicase 24)
- RECQL5 (RecQ like helicase 5)
- KPNA2 (karyopherin subunit alpha 2)
- WRN (WRN RecQ like helicase)
- DDX54 (DEAD-box helicase 54)
- SETMAR (SET and mariner transposase domain methyltransferase)
- RAN (RAN, member RAS oncogene family)
- DDX1 (DEAD-box helicase 1)
- ANKLE1 (ankyrin repeat and LEM domain containing 1)
- FEN1 (flap structure-specific endonuclease 1)
- MMS19 (MMS19 cytosolic iron-sulfur assembly component)
- DNASE1L2 (deoxyribonuclease 1 like 2)
- POLG (DNA polymerase gamma, catalytic subunit)
- DNASE1L1 (deoxyribonuclease 1 like 1)
- EXD2 (exonuclease 3'-5' domain containing 2)

Gene list: nucleic acid metabolic process
Any cellular metabolic process involving nucleic acids. (Gene Ontology, GO_0090304)
Link: http://amigo.geneontology.org/amigo/term/GO_0090304
